# MHC class II protein complex

Organism: Danio rerio
Source: Gene Ontology annotations
Aspect: cellular component
Evidence codes: IBA biological aspect of ancestor; IEA electronic annotation

A transmembrane protein complex composed of an MHC class II alpha and MHC class II beta chain, and with or without a bound peptide or polysaccharide antigen.

Genes annotated directly (5):
- mhc2d8.45b1 (major histocompatibility complex class II d8.45b1): part of, IEA
- mhc2daa (major histocompatibility complex class II DAA gene): part of, IEA
- b2ml (beta-2-microglobulin, like): part of, IBA
- b2m (beta-2-microglobulin): part of, IBA
- zmp:0000001006 (zmp:0000001006): part of, IBA

Genes annotated directly: part of, IEA; IBA (7):
- mhc2d4b (major histocompatibility complex class II d4b)
- mhc2d8.35a1 (major histocompatibility complex class II d8.35a1)
- mhc2d8.35b2 (major histocompatibility complex class II d8.35b2)
- mhc2d8.46a (major histocompatibility complex class II d8.46a)
- mhc2dbb (major histocompatibility complex class II DBB gene)
- mhc2dga (major histocompatibility complex class II DGA gene)
- mhc2dhb (major histocompatibility complex class II DHB gene)

Identifier: GO:0042613
Parent terms: is a MHC protein complex
